RBPJL (Homo sapiens): relations recorded in MSigDB transcription factor motif sets

RBPJL has its expression controlled by DBP; FOXA1; MAZ; STAT3; TCF3.